# locomotory behavior

Organism: Danio rerio
Source: Gene Ontology annotations
Aspect: biological process
Evidence codes: IBA biological aspect of ancestor; IEA electronic annotation; IGI genetic interaction; IMP mutant phenotype

The specific movement from place to place of an organism in response to external or internal stimuli. Locomotion of a whole organism in a manner dependent upon some combination of that organism's internal state and external conditions.

Genes annotated directly (34):
- adgrl3.1 (adhesion G protein-coupled receptor L3.1): acts upstream of or within, IMP PMID:22508465; IMP PMID:27116683
- ambra1a (autophagy and beclin 1 regulator 1a): acts upstream of or within, IGI with ZFIN:ZDB-MRPHLNO-140918-3, ZFIN:ZDB-MRPHLNO-140918-5 PMID:24922546; IMP PMID:24922546 | involved in, IEA
- ambra1b (autophagy and beclin 1 regulator 1b): acts upstream of or within, IGI with ZFIN:ZDB-MRPHLNO-140918-3, ZFIN:ZDB-MRPHLNO-140918-5 PMID:24922546; IMP PMID:24922546 | involved in, IEA
- atp1a3a (ATPase Na+/K+ transporting subunit alpha 3a): acts upstream of or within, IMP PMID:23400780
- bag3 (BAG cochaperone 3): acts upstream of or within, IMP PMID:25866181
- ca8 (carbonic anhydrase 8 (inactive)): acts upstream of or within, IMP PMID:24794067
- chata (choline O-acetyltransferase a): involved in, IMP PMID:18684905
- col6a1 (collagen, type VI, alpha 1): acts upstream of or within, IMP PMID:24852368
- cryabb (crystallin, alpha B, b): acts upstream of or within, IMP PMID:25866181
- desma (desmin a): acts upstream of or within, IMP PMID:25866181
- dnajb6b (DnaJ heat shock protein family (Hsp40) member B6b): acts upstream of or within, IMP PMID:25866181
- fhl1a (four and a half LIM domains 1a): acts upstream of or within, IMP PMID:25866181
- flnca (filamin C, gamma a (actin binding protein 280)): acts upstream of or within, IMP PMID:25866181
- kcnj10a (potassium inwardly rectifying channel subfamily J member 10a): acts upstream of or within, IMP PMID:23471908
- ldb3a (LIM domain binding 3a): acts upstream of or within, IMP PMID:25866181
- mtm1 (myotubularin 1): acts upstream of or within, IMP PMID:23818870
- mtmr12 (myotubularin related protein 12): acts upstream of or within, IMP PMID:23818870
- myo9ab (myosin IXAb): acts upstream of or within, IGI with ZFIN:ZDB-MRPHLNO-161010-1, ZFIN:ZDB-MRPHLNO-161010-2 PMID:27259756
- myot (myotilin): acts upstream of or within, IMP PMID:25866181
- opa3 (outer mitochondrial membrane lipid metabolism regulator OPA3): acts upstream of or within, IMP PMID:20627962
- plecb (plectin b): acts upstream of or within, IMP PMID:25866181
- ppp1r1b (protein phosphatase 1, regulatory (inhibitor) subunit 1B): involved in, IBA
- qrfp (pyroglutamylated RFamide peptide): acts upstream of or within, IGI with ZFIN:ZDB-GENO-160415-11 PMID:26865608
- qrfprb (pyroglutamylated RFamide peptide receptor b): acts upstream of or within, IGI with ZFIN:ZDB-GENO-160415-10 PMID:26865608; IGI with ZFIN:ZDB-GENO-160415-11 PMID:26865608
- rest (RE1-silencing transcription factor): acts upstream of or within, IMP PMID:27605615
- rgs4 (regulator of G protein signaling 4): acts upstream of or within, IMP PMID:23052218
- sesn3 (sestrin 3): acts upstream of or within, IMP PMID:25615886
- sgsh (N-sulfoglucosamine sulfohydrolase (sulfamidase)): acts upstream of or within, IMP PMID:34073041
- snap25a (synaptosome associated protein 25a): acts upstream of or within, IMP PMID:27605615 | involved in, IEA
- snap25b (synaptosome associated protein 25b): acts upstream of or within, IMP PMID:27605615 | involved in, IEA
- tardbpa (TAR DNA binding protein a): acts upstream of or within, IGI with ZFIN:ZDB-GENO-130617-5, ZFIN:ZDB-MRPHLNO-100506-2 PMID:23427147
- tpp1 (tripeptidyl peptidase I): acts upstream of or within, IMP PMID:23587805
- uba5 (ubiquitin-like modifier activating enzyme 5): acts upstream of or within, IMP PMID:27545681
- vcp (valosin containing protein): acts upstream of or within, IMP PMID:25866181

Further genes annotated to more specific terms (105):
scdb, nomo, lbx1a, hdac10, foxp2, mgat1a, tcap, scn8aa, thnsl2, crhr1, sap130b, sigmar1, mgat1b, cacna1ab, ugp2a, lsm7, gars1, zfhx4, psd2, ca10a, tdp1, camk1gb, klhl41a, lbx1b, ints11,
park7, slc1a2b, slc26a2, gba1, gpx3, sap130a, cyp20a1, shank3b, depdc5, selenon, adgrg1, sirt2, otofb, slc18a2, nrap, gdpd5a, panx1b, abcd1, per2, tango2, psen1, ca6, esr2b, nexmifa, klhl41b,
naxd, pth2, wfs1b, cln8, micall2b, ca10b, cpsf6, spast, rmc1, maoa, dbx2, hcn2b, gnb5a, arhgef10, sash1a, gabra1, sv2a, brsk2b, klhl13, nus1, cald1a, zc4h2, scd, lars1b, reep1,
oxt, esr1, wfs1a, csf1ra, abhd12, klc2, setd5, ngly1, samhd1a, scn1lab, cald1b, kif2a, ugp2b, grin2aa, pnpo, grin2ab, nup50, fcsk, cln5, atoh7, gch1, sncgb, asmt, atm, bcas3,
gper1, dnmt3ab, syngap1b, dagla, pogza

Identifier: GO:0007626
Synonyms: behavior via locomotion; locomotion in response to stimulus; locomotory behavioral response to stimulus; locomotory behaviour; locomotory behavioural response to stimulus
Parent terms: is a behavior
Child terms with annotated genes: adult locomotory behavior (2); larval locomotory behavior (14); locomotory exploration behavior (4); swimming behavior (91); locomotor rhythm (2)
